# IKZF2 (IKAROS family zinc finger 2)

Organism: Homo sapiens
Source: ChEA3 tissue library, retina
Content: genes co-expressed with the factor in samples of this tissue

Co-expressed genes (300):
CHL1, PCMTD1, PTAR1, KLF3, IPMK, ZNF654, ZNF148, MPP7, CNOT6L, EIF4E3, RSBN1, PCM1, PIK3CA, HCFC2, USP47, ZBTB44, ZBTB41, NPY1R, SENP6, PHF3, GNPDA2, ARRDC3, ACVR2A, PGGT1B, RSBN1L,
NAPEPLD, SP4, UBR3, GOLGB1, ARL5A, IFT74, RP11-213G2.3, STAG1, DGKI, ZNF25, MICU3, DENND4C, FBXL5, TTC21B, ELF2, PPM1L, PPM1A, CENPC, ZNF214, ZNF518A, PTPN4, ANKRD26, TBL1XR1, RAB11FIP2, KAT2B,
NLGN1, TBCEL, FZD3, ZBTB10, WDFY3, TOP2B, ID4, MAN1A1, ACSS3, TTLL7, ZDHHC21, REPS1, CRBN, NHLRC2, ARID4B, MAP4K3, ZNF197, FRYL, BLTP1, AFTPH, DDX6, SELENOP, MEIS1, NBEA, SAMTOR,
STAM2, CREB1, KLHL24, MIER3, COL21A1, CSRP2, MIOS, PTPRG, RLF, P2RY1, XRN1, PHIP, MAGI3, P2RY14, FAM13C, RFX3, RNF180, LCA5, SSBP2, TRDMT1, DLL1, TBC1D12, PAN3, ALMS1P1, HELQ,
TET1, VAMP4, BTG1, CSRNP3, SNX13, AGFG1, ZMYM2, ERCC6L2, ARB2A, RASA2, EPC2, STAU2, DENND1B, CEP85L, RB1CC1, THAP9, METTL14, INPP4A, ARMC8, CLOCK, MYCBP2, UBE2W, ZIC1, RGS22, ZNF292,
CDK13, BMP3, CD1D, BBIP1, ZBTB20, ZNF484, CCDC186, CUL3, PLXNC1, FBXL3, CARF, CEP70, ZNF644, ZNF518B, CRB1, STXBP3, ZNF385D, TMF1, DOP1A, AKT3, NR1D2, ZNF12, HFM1, AASDH, LZTFL1,
R3HCC1L, MON2, RP11-553K23.2, TUT7, PCDHB4, TRIM2, FBXO3, CILK1, RHOU, LRRK2, ANGPTL1, ZNF354C, CADPS2, FOXP2, CA3, AGO4, FGF10, TXNDC16, SUGT1, PGAP1, CAND1, N4BP2, SEMA5A, RAB28P3, KRIT1,
ARHGAP12, EPM2A, MATR3, PPP4R3B, KLHDC1, SEMA3A, PIKFYVE, FBXL4, UPK3BL1, ARFGEF1, MARCHF1, CLASP2, ETNPPL, BOD1L1, KLHL28, CAB39L, CEP350, RP11-317F20.2, ETNK1, APPL1, GRIA4, CTNNB1, PDIK1L, ZNF879, TRIM23,
FNDC3A, AQP7P5, DPY19L2, GUCY1A1, MED13L, GKAP1, LRRC3B, TNKS2, DMXL1, ZYG11B, GXYLT1P3, LRRTM3, C1QTNF7, ATP1A2, JMY, AGGF1, NEK4, LRP2, FGD4, SCAF8, HDAC9, CEP290, PCDHB3, C1orf21, PNPLA8,
DCUN1D4, TMEM100, CDC40, TNPO1, MEGF10, MFSD8, SLC15A2, PRPF18, PRKACB, STON1-GTF2A1L, HCG22, SHOC2, LDHAL6DP, SWT1, DCUN1D1, AFF4, DNAJB14, PPP1R9A, ZNF189, DENND6A, SMARCA5, KBTBD3, ZNF502, ZNF510, THSD7A,
LATS1, PIK3R4, EPHA3, ZDHHC17, FAM8A1, BTAF1, TBC1D19, GTF2IRD2B, ZBTB37, ZMYND11, MAP3K4, ZNF721, UBXN10, FRMD4B, TRAPPC13, BRD10, SCAF11, RP11-3B12.4, RMND5A, AKAP9, ADH7, RBM12B, ARHGAP5, AQP5, RMDN2,
ATP11B, TBCAP2, ALOX15B, CASD1, ZEB1, LCORL, LZIC, ADGRL3, FCHO2, CWF19L2, CTD-2119L1.1, ZNF572, ZNF678, RBAK, ZMYM5, SOS2, ARMC2, CAPN7, KRT12, TMEM244, SLC30A9, MYOC, RAB28, ATAD2B, MMP10
